GO term: T cell activation via T cell receptor contact with antigen bound to MHC molecule on antigen presenting cell
Species: Sus scrofa
Database: Gene Ontology annotations
Description: The change in morphology and behavior of a mature or immature T cell resulting from exposure to an antigen for which its T cell receptor is specific bound to an MHC molecule on an antigen presenting cell, leading to the initiation or perpetuation of an immune response.
Identifier: GO:0002291
Synonyms: T lymphocyte activation via T cell receptor contact with antigen bound to MHC molecule on antigen presenting cell; T-cell activation via T cell receptor contact with antigen bound to MHC molecule on antigen presenting cell; T-lymphocyte activation via T cell receptor contact with antigen bound to MHC molecule on antigen presenting cell
Parent terms: is a T cell activation involved in immune response
Aspect: biological process
Evidence codes: IEA electronic annotation; ISS sequence or structural similarity

Genes annotated directly (1):
- TYROBP (transmembrane immune signaling adaptor TYROBP): involved in, ISS; IEA

Genes annotated directly: involved in, IEA (4):
- ICAM1 (intercellular adhesion molecule 1)
- ITGAL (integrin subunit alpha L)
- PLXNA1 (plexin A1)
- TREM2 (triggering receptor expressed on myeloid cells 2)
